FAM20C
Homo sapiens, Harmonizome dataset Kinase Library Serine Threonine Kinome Atlas

family with sequence similarity 20, member C. This gene encodes a member of the family of secreted protein kinases. The encoded protein binds calcium and phosphorylates proteins involved in bone mineralization. Mutations in this gene are associated with the autosomal recessive disorder Raine syndrome. [provided by RefSeq, Apr 2014] (NCBI Entrez Gene Database, 56975)

Set type: kinase
Association: substrate-kinase associations from high-thorughput phosphoproteomics data
Measurement: protein phosphorylation by PSPA

Genes (100):
PBDC1, EIF5B, KMT2A, HP1BP3, PJA1, MARCHF7, EP400, PACS1, LIMA1, GNL1, NPM3, MFAP1, DNAJC1, VAMP4, RSPH1, TAX1BP1, EIF1AD, U2SURP, LEMD3, NES, EIF4G2, STK3, STK4, FBLN2, ARID3A,
RBM10, RANBP2, IWS1, FURIN, SH2B2, HIVEP1, LTV1, STRN4, STRN3, TRMT13, SEC63, ARID4B, GSE1, CCDC97, RBBP6, MYBL2, SRF, NUCLEOLIN, MIER1, TFPI, WASHC2C, WASHC2A, SMARCA2, SMARCA4, PHIP,
TCOF1, CLUH, IL1A, ANP32A, NASP, C19orf44, HNRNPC, PAXBP1, WDR43, PTGES3, MYBBP1A, KDM2A, MYCBP2, RBM25, VPS13A, TGS1, DYNC1I1, MPHOSPH8, NOTCH1, ATP10A, SCRIB, PWP1, USP16, MAGED4B, HDAC1,
PRDM4, TMX1, GRIP1, SETD1B, PRCC, NEFM, NOLC1, UTP18, POLR1A, HRC, SSH2, TMX4, STARD13, DNAJC21, ZC3H18, BRD2, BRD3, PKD2, GTF2F1, TMEM132D, ACBD5, ZHX3, TMEM51, DMTN, ZNF35
